Gene list: CA46
Species: Homo sapiens
Database: Harmonizome dataset COSMIC Cell Line Gene Mutation Profiles
Set type: cell line
Association: gene-cell line associations by mutation of gene in cell line
Measurement: gene mutation by data aggregation

Genes (477):
AAAS ABCA1 ABCA8 ABCF1 ABL1 ACAD11 ACVR2A ADAM19 ADAMTS15 ADAMTS5 ADGRB1 ADGRV1 AGTR2 AHI1 AHNAK2 AIRE AKAP9 AMPD2 ANK2 ANKLE2 ANKRD30B ANKRD31 ANPEP AP1B1 AP5M1
ARFGAP3 ARGLU1 ARHGAP10 ARHGAP18 ARHGEF25 ARID1B ARL4C ASAP1 ATG2B ATIC ATP1A1 ATP4A ATP5PB ATRN BAG4 BAX BCAR3 BCL10 BCLAF1 BIRC6 BLM BLTP2 BMP5 BNC2 BTBD7
C2CD5 C8A CACNB1 CACNG3 CAPN15 CARD10 CC2D1A CCDC120 CCDC13 CCDC144CP CCDC150 CCDC74A CCNP CCSER1 CD93 CDHR4 CDK11A CDK11B CELSR1 CEP135 CFHR5 CHD5 CHL1 CHMP1B CHRNB4
CLCA4 CLCC1 CLDN11 CNGB3 CNMD CNTN5 COL18A1 COL4A4 COLEC12 COQ5 CPT1A CRYGD CSMD1 CSPG4 CYBRD1 CYP2C8 CYP3A7 CYSLTR1 DACH2 DDX10 DDX12P DEFB131A DENND2A DHRS1 DLC1
DLEC1 DMD DNAH3 DNAH6 DNAJB6 DNER DNTT DSG3 DTWD2 DUOX2 DYNC1I1 DYRK3 DYSF EBF4 EFCAB10 EGFL7 EGFR EIF3A EIF3B ELP2 EML6 ENTPD3 ENTPD5 EPG5 EPN3
ERICH6 ERLIN2 ERV3-1 ETFRF1 EVA1B EXPH5 F2RL2 FAM151B FAM153B FAM169BP FAM20A FAM47B FAT1 FBXO24 FBXW10 FBXW10B FBXW7 FCN3 FETUB FGF5 FGFR4 FILIP1 FLNC FMNL1 FN1
FOXD4 FOXN4 FOXRED2 FTH1 FUT3 FUT6 FUT7 GAA GABBR1 GABRD GATB GBP6 GCAT GCDH GDF2 GFM1 GFPT2 GFRA2 GGA1 GLT1D1 GNE GOLGA3 GPC6 GPD1 GPR161
GPR171 GPS1 GPS2 H1-3 H2AC6 H2BC18 HACE1 HDAC9 HGF HIF3A HLA-A HLA-B HLA-C HLA-DRB1 HMCN1 HNF4G HSD17B4 HSP90AB1 HYDIN IBA57 ICAM5 ID3 IDH3G IGHV1OR21-1 IGSF10
IKBKB INA INSM1 IPO5 IQCF6 IRS4 ITCH JCAD KBTBD3 KCNA10 KDM8 KHDRBS3 KIAA0408 KIAA1671 KIF16B KLF8 KLK9 KRI1 KRT6A KRTAP1-3 KRTAP10-1 KRTAP10-6 KRTAP5-3 KRTAP5-5 LARP1
LGALS2 LINGO3 LPCAT1 LRRC42 LRRC7 LYRM7 MAFG MAGEC3 MAML3 MAP3K11 MAP3K19 MAST2 MATN4 MATR3 MCM3 MCPH1 MERTK METTL8 MGAT5B MIER2 MIOX MMP11 MOGAT1 MOV10L1 MR1
MROH7 MRPL19 MRPL4 MTDH MTREX MUC16 MUC4 MUC5AC MUC5B MUC6 MYC MYH14 MYH7 MYO15A MYO5C MYO7B MYOF MYOM1 MYOM2 MYOM3 MYPN MYSM1 NAA25 NAALADL1 NAGPA
NAT10 NAV3 NBEA NEB NFATC1 NID2 NME1 NME1-NME2 NOBOX NOC4L NOL11 NOMO1 NOTCH2NLA NOX3 NPC1L1 NPFFR1 NPHP4 NUFIP2 OAS1 OBSCN ODAD2 OGFOD1 OR10J1 OR1Q1 OR5H14
OR6K6 OR7G1 PAICS PALS2 PCDHA5 PDCD6IP PDCL PDE4DIP PDILT PGAP1 PHAX PHF21A PHF24 PHKG1 PHLDB2 PIGK PITPNC1 PITPNM1 PKD1L1 PKP1 PLA2G4F PLCD4 PLSCR4 PNCK POTED
PPP1R8 PPP4R3B PRKDC PROCA1 PSG9 PSKH2 PSMD5 PSMG3 PTCD1 PTPRU PUM3 RACGAP1 RANBP6 RAPGEF3 RASA1 RASA3 RBM3 RCC1 REEP1 RET RFX7 RIN2 RNF168 RNF26 ROBO3
RPL14 SALL2 SCN11A SCNN1B SDF4 SEC16A SELE SERPINA10 SFI1 SFXN1 SHANK2 SHF SI SIDT2 SLC12A3 SLC12A6 SLC22A11 SLC2A12 SLC38A8 SLC39A9 SLC44A2 SLC6A12 SLFN11 SLFN13 SLK
SMC1B SMTN SNAPC4 SON SPG11 ST3GAL3 STARD13 STIL STK32A STT3B SVIL SYCP1 SYNJ2 SYNRG SYT4 SYT6 TAFA4 TAS2R4 TBC1D12 TBC1D9B TCEAL5 TCF19 TCTN3 TDG TDRD7
TEX15 TH THSD7A TIAM2 TMEM151B TMF1 TMPRSS11E TNFRSF10C TNNT1 TNNT3 TNPO1 TNXB TONSL TP53 TPSG1 TRBV25OR9-2 TRIM10 TRIM16 TRIM9 TRMT13 TRPV2 TRPV3 TSC1 TSC22D2 TTC39A
TTN TUBB1 TUBB8 UBAP2 UBE2SP2 ULBP3 ULK3 UNC93A UNK USH2A USP36 USP37 UTRN VCPIP1 VPS13C VPS8 VSTM4 VWA5B1 VWDE WASH3P WASHC4 WDR20 WDR73 WDR97 WIZ
WRN XYLB ZBTB24 ZBTB37 ZC2HC1B ZCCHC10 ZER1 ZFHX3 ZFYVE28 ZNF107 ZNF132 ZNF138 ZNF177 ZNF225 ZNF25 ZNF277 ZNF587 ZNF594 ZNF619 ZNF622 ZNF69 ZNF717 ZNF77 ZNF770 ZNF791
ZNF839 ZNF844
